SNORD109B (Homo sapiens): relations recorded in curated interaction databases

SNORD109B interacts with HNRNPL (BioGRID) [PMID 28611215].